regulation of gliogenesis
Sus scrofa, Gene Ontology annotations

Any process that modulates the frequency, rate or extent of gliogenesis, the formation of mature glia.

Identifier: GO:0014013
Parent terms: is a regulation of neurogenesis
Regulates: regulates gliogenesis
Child terms with annotated genes: negative regulation of gliogenesis (12); positive regulation of gliogenesis (22)
Aspect: biological process
Evidence codes: IBA biological aspect of ancestor

Genes annotated directly (1):
- NF2 (NF2, moesin-ezrin-radixin like (MERLIN) tumor suppressor): involved in, IBA

Further genes annotated to more specific terms (32):
- PRKCI (protein kinase C iota)
- NOTCH1 (notch receptor 1)
- SOX11 (SRY-box transcription factor 11)
- PLAG1 (PLAG1 zinc finger)
- SOX10 (SRY-box transcription factor 10)
- NR1D1 (nuclear receptor subfamily 1 group D member 1)
- GDPD2 (glycerophosphodiester phosphodiesterase domain containing 2)
- EGR2 (early growth response 2)
- BIN1 (bridging integrator 1)
- ZNF365 (zinc finger protein 365)
- PRKCH (protein kinase C eta)
- QKI (QKI, KH domain containing RNA binding)
- HES5 (hes family bHLH transcription factor 5)
- PTN (pleiotrophin)
- CNTFR (ciliary neurotrophic factor receptor)
- TNF (tumor necrosis factor)
- TNFRSF1B (TNF receptor superfamily member 1B)
- SOX8 (SRY-box transcription factor 8)
- LRP2 (LDL receptor related protein 2)
- MDK (midkine)
- TMEM98 (transmembrane protein 98)
- HES1 (hes family bHLH transcription factor 1)
- TREM2 (triggering receptor expressed on myeloid cells 2)
- ZNF488 (zinc finger protein 488)
- ATOH1 (atonal bHLH transcription factor 1)
- SERPINE2 (serpin family E member 2)
- F2 (coagulation factor II, thrombin)
- CNTF (ciliary neurotrophic factor)
- IL6 (interleukin 6)
- CLCF1 (cardiotrophin like cytokine factor 1)
- IL34 (interleukin 34)
- TGFB1 (transforming growth factor beta 1)
